TCF3-20139965
Mus musculus, Enrichr library ESCAPE

Study: PMID:20139965
Set type: gene sets from embryonic stem cell studies: binding targets, perturbation responses, interactions and screen hits
Resource: http://www.maayanlab.net/ESCAPE/

Down-regulated or lower (1187):
1600014C23Rik, 1700018B08Rik, 1700020N15Rik, 2410137M14Rik, 2510002D24Rik, 2900060N12Rik, 3110040N11Rik, 4930550C14Rik, 4931440P22Rik, 4933427D06Rik, 9030624G23Rik, A2m, AA415398, Aacs, Abcb6, Abcd1, Abhd12, Abhd18, Abhd2, Acaa2, Acad11, Acad8, Acads, Acadsb, Acadvl,
Acap1, Ackr5, Acp6, Acrbp, Acsl1, Actg1, Adam15, Adam23, Adap1, Adgrd1, Adprh, Adss1, Afap1l1, Aggf1, Agpat1, Agpat2, Agpat3, Ahnak, AI597468, Aifm2, Aire, Akr1b8, Aldh5a1, Aldh6a1, Aldoc,
Alg5, Alg8, Alg9, Alox12, Alox12b, Alpl, Angel1, Ankmy2, Ankrd33, Anks3, Ano10, Anp32a, Anxa2, Anxa5, Aoc2, Aoc3, Ap1s1, Ap3s2, Ap4b1, Apbb1, Hap1, Aph1a, Aplf, Apobec1, Apod,
Appl1, Arfgef1, Arfip2, Arhgap4, Arl6ip5, Armc8, Armcx3, Armh4, Arxes1, As3mt, Asah1, Asb3, Ascl2, Asl, Asns, Asph, Atad5, Atg10, Atp10d, Atp12a, Atp1b1, Atp1b2, Atp2a3, Atp5pf, Atp6v0a1,
Atp6v0e2, Atrip, AU040829, Aurkc, Axin2, Axl, B2m, B3galnt1, B3gat3, B3gnt3, Bach2, Bag2, Bag3, Bahcc1, Baiap2, Baz2b, Bbs7, Bbs9, BC016201, BC016495, BC018465, BC021614, BC023829, BC024814, BC026585,
BC028528, Bcap29, Bcar3, Bcas1, Bcat1, Bckdhb, Bcorl1, Bdh2, Bhlhb9, Bhlhe40, Bicd2, Blnk, Blvra, Bmerb1, Bmp4, Bnip3l, Boll, Borcs5, Btbd1, C1qtnf12, C1qtnf4, C2cd2l, C2cd5, C330046E03, C530043K16Rik,
C8b, C8g, Cab39l, Cabp4, Cabs1, Cacna1h, Cacna2d2, Cacnb1, Calb2, Calca, Calhm5, Calhm6, Calr3, Calu, Camk1d, Camkk1, Camkk2, Capn5, Capn9, Catsperz, Cbln1, Cbs, Ccdc126, Ccdc163, Ccdc28b,
Ccdc3, Ccdc32, Ccdc57, Ccnc, Cd1d1, Cd79b, Cdadc1, Cdc14b, Cdc25c, Cdc42ep2, Cdc42ep5, Cdc45, Cdc5l, Cdip1, Cdk5rap1, Cdkn1a, Cdkn2a, Cdx1, Cdyl2, Ceacam2, Cela1, Celf2, Celsr1, Cep15, Cfap141,
Cfap45, Chchd7, Chfr, Chic2, Chmp2a, Chp1, Chrna4, Chrnb1, Chtop, Cirsr, Cited2, Ckmt1, Cks2, Clcnka, Clcnkb, Cldn3, Clec11a, Clgn, Clk1, Clmp, Clu, Cmc2, Cmtm3, Cmtm7, Cntf,
Cntnap2, Cobl, Col20a1, Col26a1, Col4a2, Col5a1, Comt, Copg2, Coq10b, Coq5, Coq6, Coro1a, Coro2b, Cox14, Cox6b1, Cox8c, Coxfa4, Cpe, Cplx1, Cpm, Crabp1, Crtac1, Cryab, Cryl1, Cryz,
Csad, Csnk1e, Csrp1, Ct55, Ctnnbip1, Ctsb, Ctsc, Cwh43, Cxcr4, Cyb561a3, CYHR1, Cyp11b1, Cyp2d22, Cyp2s1, Cyp39a1, Cyp4f13, Cyp4f16, Cypt3, Cyrib, Dab1, Dab2ip, Dact2, Dapk1, Dars1, Dazl,
Dbt, Dcbld1, Dclk2, Dclk3, Dcun1d4, Ddc, Ddx50, Dennd3, Dexi, Dgat2, Dgke, Dhrs1, Dhrs7, Dipk1b, Dkk3, Dlgap3, Dmrtc2, Dnah8, Dnajc22, Dnajc24, Dnajc4, Dnd1, Dpm3, Dppa5a, Dram2,
Dsg2, Dus4l, Dusp22, Dynlt1b, Dynlt3, Dyrk1a, Dyrk1b, E2f2, Ebna1bp2, Echdc2, Ect2, Edem2, Efcab14, Efhc2, Efr3a, Eid1, Eif4b, Eif4e3, Elovl4, Elovl7, Emp1, En2, Entpd3, Entpd5, Eola1,
Epb41l4a, Epdr1, Epha1, Epha4, Ephx1, Eprs1, Eps8, Ercc8, Eri1, Eri3, Erlec1, Erlin1, Ermp1, Etf1, Etfa, Etfdh, Etv1, Etv4, Exd2, Exoc3, Exoc3l, Exoc6b, Ext2, Extl1, Fa2h,
Fah, Fahd2a, Fam111a, Fam229b, Fam234b, Fam25a, Fam78a, Fam81a, Fars2, Fastk, Fastkd1, Fbxw8, Fcgr2b, Fgf10, Fhod3, Fitm2, Fkbp14, Fkbp1b, Fkbp7, Flot1, Fmr1nb, Fn1, Fnbp1, Fndc3b, Foxj3,
Foxn4, Foxred1, Frmd4a, Frs3, Fry, FUT10, Fyn, Fyttd1, Fzd10, Fzd5, G6pc3, Gabarapl2, Galnt12, Ganab, Gas6, Gatb, Gbx2, Gcnt1, Gdpd1, Gimap9, Gja4, Gjc1, Gkap1, Glt8d1, Gm2a,
Gmfg, Gmppa, Gna15, Gnat1, Gnb1l, Gnb4, Gng10, Gng2, Gngt2, Gpatch1, Gpr108, Gpr160, Gpr83, Gprasp2, Gpx2, Gpx7, Gpx8, Grcc10, Grin2c, Grsf1, Grtp1, Gsg1, Gsta3, Gstm4, H1f0,
H1f10, H1f2, H2-Ab1, H2-DMa, H2-Q2, H2ac19, H2az2, H2bc12, H2bc14, H2bc15, H2bc18, H2bc22, H2bc3, H2bc8, H2bc9, H3c13, H4c2, H4c4, H4c8, Hacl2, Hadh, Hadhb, Hagh, Hal, Hdac7,
Hddc2, Hdhd2, Heatr5a, Heatr5b, Hebp1, Hibadh, Higd2a, Hk1, Hmgb2, Hmgn3, Hmmr, Hnf4a, Hnrnpa3, Hnrnpd, Hnrnph2, Hnrnpk, Hoxa1, Hoxb4, Hoxb7, Hoxc13, Hpgd, Hprt1, Hps6, Hsd17b11, Hsd17b7,
Hsp90aa1, Hspb1, Dap, Idh1, Idh3a, Ifnlr1, Ift20, Ift56, Igf1r, Igfals, Igfbp4, Igfbp7, Igsf21, Igsf8, Ikbip, Ildr1, Immp2l, Inca1, Ing3, Inhbb, Inhca, Insc, Irag2, Isca1, Itga10,
Itga3, Itgae, Itpka, Izumo4, Jak2, Jakmip1, Kank4, Kat14, Kat6b, Kcnab3, Kcnh8, Kcnu1, Kdelr3, Khsrp, Kifc2, Klf15, Klf4, Klf5, Klhl5, Klhl9, Klk10, Klk1b27, Klk1b4, Klk5, Klk6,
Klrg2, Kmt5a, Kntc1, Krit1, Krt10, Krt23, Kyat3, Lag3, Lamtor2, Laptm5, Large1, Larp7, Ldhal6b, Ldhc, Letmd1, Lgals3, Lgals4, LHFP, Lhfpl2, Lig1, Lime1, Tgs1, Lins1, Lix1l, Llph,
Loxl1, Loxl2, Lpin2, Lrba, Lrp1, Lrp4, Lrrc31, Lrrc40, Lrrc49, Lrrfip2, Lrrn2, Ltb, Ltbp1, Ltbp3, Lurap1l, Ly6g6d, Ly6k, Ly75, Lyrm2, Lysmd4, Fez1, M6pr, Macrod1, Magee1, Mageh1,
Magi3, Manba, Map10, Map2k6, Mapk4, Mapk8, Mapt, Marf1, Mars2, Mat2b, Matcap2, Matn1, Mb21d2, Mbl2, Mbnl1, Mcc, Mcm4, Mdh1, Med31, Mep1b, Mettl26, Mfge8, Mfn1, Mgarp, Mgat3,
Mgst3, Mia, Misp, Misp3, Mkrn3, Mlana, Mllt10, Mlycd, Mmab, Mmd, Mmp2, Mmrn2, Mns1, Mobp, Morn2, Mov10l1, Mpv17l, Mpzl2, Mras, Mrpl1, Mrpl13, Mrpl35, Mrpl48, Msmo1, Mt3,
Mtag2, Mtcl3, Mterf2, Mtfmt, Mtmr1, Mtmr3, Mtus1, Muc2, Mutyh, Mvk, Mxra8, Mybl2, Myh3, Myl4, Myo1b, Myo1c, Myo1f, Myo1g, Myo5c, Nab1, Nacc1, Nanog, Nanos3, Napepld, Narf,
Nars2, Nat8f1, Nat8f4, Nav1, Naxe, Ncapg2, Ncoa1, Ncoa6, Ndfip2, Ndrg1, Ndrg3, Ndst2, Ndufa12, Ndufa3, Ndufa5, Ndufa7, Ndufaf1, Ndufaf5, Ndufb11b, Ndufb3, Ndufb4, Ndufb7, Ndufc1, Ndufs4, Ndufs5,
Nectin1, Nedd8, Nek1, Neo1, Nfat5, Nfatc2ip, Nfe2, Nfib, Nfic, Nfil3, Nfkb1, Nfkbib, Nhlrc1, Nhsl1, Nid1, Nkx6-2, Nln, Nme7, Nmu, Noa1, Notch4, Noxred1, Nphp4, Npr3, Nprl2,
Nr5a2, Nradd, Nrarp, Nscme3l, Nt5dc3, Nt5e, Ntan1, Numb, Nxph4, Nxt2, Ocrl, Ooep, Opa1, Oplah, Id3, Or4c58, Orc3, Osbpl10, Osbpl5, Ovgp1, Oxct1, P2rx5, P4ha1, Pafah2, Pals1,
Parp1, Parp6, Parpbp, Pbk, Pcbp3, Pcca, Pcmtd2, Pcolce, Pcsk6, Pcx, Pcyt1a, Pcyt1b, Pde8a, Pdgfa, Pdgfra, Pdgfrb, Pdgfrl, Pdia5, Pepf, Pex11a, Pex11b, Pex11g, Pfkfb3, Pfkfb4, Pfkp,
Pgc, Pgk1, Pgm2, Phc2, Phka1, Pigp, Pin4, Pip4k2a, Pip4k2b, Pip5k1a, Pitpna, Piwil2, Pja2, Pkd2l1, Pkn1, Pkn2, Pla1a, Pla2g7, Platr26, Plek2, Plekha2, Plekha8, Plekhb1, Plekhh1, Plin2,
Plod2, Plpp1, Plscr1, Pmaip1, Pmis2, Pnck, Pnkd, Polh, Polr1h, Pomt1, Porcn, Pou5f1, Ppargc1b, Ppic, Ppm1j, Ppp1cb, Ppp1r3c, Ppp2r5e, Ppp3ca, Ppp3cc, Ppp4r4, Pradc1, Praf2, Pramel13, Prelid2,
Prim2, Prmt6, Pros1, Prpf4, Prph, Prps2, Prr13, Prrc2c, Prrg2, Prss35, Prxl2a, Psmd10, Ptbp3, Ptcd2, Ptgs1, Ptpdc1, Ptprv, Ptrh2, Pxylp1, Tns1, Pygl, R74862, Rab11fip5, Rab29, Rab38,
Rab6b, Rab8b, Rabep2, Rad9a, Radx, Ramp2, Rap1gds1, Rapgef5, Rasgrp1, Rasl2-9, Rbl1, Rbm18, Rbm6, Rbx1, Rec114, Reep1, Reep4, Rer1, Rerg, Retreg1, Retsat, Rexo5, Rfc4, Rgl1, Rgma,
Rgs12, Rhd, Rhoc, Rhox10, Rhox13, Rictor, Rigi, Rims2, Ripk3, Ripply3, Rlbp1, Rln1, Rnase4, Rnf167, Rnf17, Rnf181, Rnf185, Rnf19a, Rnft2, Ro60, Robo4, Ror2, Rora, Rpl3l, Rras, Rsph3a,
Rtn1, Rubcn, Rusc2, Rxra, S100a1, S100a10, Cabp1, Sapcd1, Sar1a, Saxo6, Sbk1, Sccpdh, Scd1, Scd2, Scgb1c1, Scpro2, Sdcbp2, Sdhaf4, Sdhc, Sec11c, Selenbp1, Selenbp2, Selenoo, Sema4a, Sema4d,
Sema5b, Serhl, Serpinh1, Sertad4, Sesn1, Set, Setd3, Sfrp1, Sfxn3, Sgcb, Sgk3, Sgo1, Sh3bgrl, Sh3gl2, She, Shf, Shisa5, Sipa1, Slc11a1, Slc17a5, Slc18a1, Slc18b1, Slc24a1, Slc25a23, Slc25a37,
Slc25a41, Slc26a1, Slc26a6, Slc27a3, Slc30a2, Slc31a1, Slc31a2, Slc32a1, Slc33a2, Slc35a1, Slc35b1, Slc35d2, Slc35h1, Slc37a1, Slc37a3, Slc38a5, Slc41a3, Slc44a1, Slc44a4, Slc45a3, Slc47a1, Slc4a8, Slc52a3, Slc5a11, Slc5a4b,
Slc66a2, Slc9b2, Slco4a1, Slk, Smad5, Smarcd3, Smc1a, Smc1b, Smc5, Smtnl2, Smug1, Sncg, Sned1, Snrnp27, Snrnp48, Snrpa1, Snu13, Snx1, Snx14, Snx2, Sohlh2, Sorl1, Sowahb, Sp3os, Spata6,
Spcs1, Spin1, Spint1, Spint2, Spry4, Sptbn1, Srp14, Srpk2, Srprb, Srsf12, Ssb, Ssbp2, St3gal4, St6galnac2, St8sia1, Stag3, Stam, Stc1, Stimate, Stk31, Stmn3, Stom, Stradb, Strbp, Strip1,
Sucla2, Sugp2, Sumo1, Sumo2, Sun2, Suox, Sv2a, Synj2bp, Taco1, Tagln2, Tagln3, Tbc1d20, Tbc1d25, Tbc1d7, Tbccd1, Tbx3, Tceal5, Me1, Tcf12, Tcf19, Tcf20, Tcf7l2, Tcl1, Tcp10a, Tdrd3, Tdrkh,
Tdrp, Teddm3, Tekt1, Tent5c, Tesc, Tet2, Tex11, Tex264, Tfap2a, Tfb2m, Tfcp2l1, Tfdp1, Tfpi, TG(APOC1)3LMH, Tgfbi, Tgm2, Thoc5, Thra, Thsd1, Thy1, Timm21, Timm23, Timp1, Tle5, Tm2d3,
Tmc7, Tmco6, Tmed9, Tmem106c, Tmem108, Tmem117, Tmem130, Tmem138, Tmem181a, Tmem184b, Tmem216, Tmem256, Tmem33, Tmem38b, Tmem39a, Tmem45a, Tmem63c, Tmem81, Tmem9, Tmem91, Tmem9b, Tmie, Tmod3, Tmsb10, Tmx2,
Tnfrsf19, Tnfrsf1a, Tnfsf13, Tob1, Tor1aip2, Tpd52l1, Tpi1, Tppp3, Traf3ip2, Tram2, Trappc2, Trerf1, Trf, Trim37, Triml1, Trp53i13, Tsc22d1, Tsfm, Tsks, Tspan15, Tspan17, Tspan3, Tspo, Ttc28, Tuba3a,
Tubb2b, Tubg2, Tuft1, U2af1l4, Uba1, Ubash3a, Ube2n, Ubr4, Ubtd1, Ucp1, Ufsp1, Uhrf2, Unc119b, Unc13b, Uqcc1, Usp1, Usp11, Usp2, Usp20, Usp3, Usp46, Usp8, Usp9x, Vamp4, Vamp8,
Vcf1, Vcpip1, Vegfc, Vezf1, Vezt, Vill, Vkorc1, Vmp1, Vpreb3, Vps13d, Vps39, Vps51, Vps8, Vsig2, Vstm2l, Wdr20rt, Wdr37, Wipi1, Wnk1, Wnt5b, Wwc2, Wwtr1, Xlr3a, Xlr4b, Xpc,
Xpnpep2, Yipf6, Yme1l1, Yod1, Zap70, Zbtb32, Zbtb7a, Zc3h13, Zc3hav1, Zcchc18, Zdhhc14, Zdhhc21, Zdhhc7, Zdhhc8, Zfp212, Zfp248, Zfp28, Zfp286, Zfp3, Zfp317, Zfp36l1, Zfp414, Zfp422-ps, Zfp536, Zfp595,
Zfp61, Zfp654, Zfp672, Zfp704, Zfp773, Zfp932, Zfp998, Zmym3, Zp3, Zswim9
